Organism: Mus musculus
Source: miEAA, GO Annotations indirect mature

microRNAs (8):
mmu-let-7b-5p, mmu-miR-15a-5p, mmu-miR-1896, mmu-miR-26a-5p, mmu-miR-326-3p, mmu-miR-330-5p, mmu-miR-692, mmu-miR-7b-5p

microRNA set: histone H2B deubiquitinase activity (GO:0140936)
